Organism: Rattus norvegicus
Source: Alliance of Genome Resources disease annotations
Evidence codes: IEA electronic annotation

Associated genes (11):
- Braf (B-Raf proto-oncogene, serine/threonine kinase): implicated via orthology, IEA based on BRAF (Hsa)
- Cdk4 (cyclin-dependent kinase 4): implicated via orthology, IEA based on CDK4 (Hsa)
- Cdkn2a (cyclin-dependent kinase inhibitor 2A): implicated via orthology, IEA based on CDKN2A (Hsa)
- Cdkn2b (cyclin-dependent kinase inhibitor 2B): implicated via orthology, IEA based on CDKN2A (Hsa)
- Mc1r (melanocortin 1 receptor): implicated via orthology, IEA based on MC1R (Hsa)
- Mitf (melanocyte inducing transcription factor): implicated via orthology, IEA based on MITF (Hsa)
- Pot1 (protection of telomeres 1): implicated via orthology, IEA based on POT1 (Hsa)
- Pot1b (protection of telomeres 1B): implicated via orthology, IEA based on POT1 (Hsa)
- Stk11 (serine/threonine kinase 11): implicated via orthology, IEA based on STK11 (Hsa)
- Tert (telomerase reverse transcriptase): implicated via orthology, IEA based on TERT (Hsa)
- Xrcc3 (X-ray repair cross complementing 3): implicated via orthology, IEA based on XRCC3 (Hsa)

Disease: familial melanoma
Identifier: DOID:6846
Synonyms: CMM; DNS; hereditary cutaneous melanoma; hereditary dysplastic nevus syndrome; MLM
Parent terms: is a melanoma; is a skin melanoma
